# prespliceosome

Organism: Homo sapiens
Source: Harmonizome dataset GO Cellular Component Annotations 2015
Set type: cellular component

A spliceosomal complex that is formed by association of the 5' splice site and the branch point sequence with specific snRNPs. The prespliceosome includes many proteins in addition to those found in the bound snRNPs. Commitment to a given pair of 5' and 3' splice sites occurs at the time of prespliceosome formation. Prespliceosome complexes are not active for splicing, but are instead an early step in the assembly of a spliceosomal complex. (Gene Ontology, GO_0071010)

Genes (2):
- SNRPC (small nuclear ribonucleoprotein polypeptide C)
- SF3A1 (splicing factor 3a subunit 1)

Link: http://amigo.geneontology.org/amigo/term/GO:0071010
